Organism: Mus musculus
Source: DIANA-TarBase v9

Targets supported by HITS-CLIP (48):
- Adamts6 (ADAM metallopeptidase with thrombospondin type 1 motif 6)
- Arl2bp (ADP-ribosylation factor-like 2 binding protein)
- Atp5f1a (ATP synthase F1 subunit alpha)
- Basp1 (brain abundant, membrane attached signal protein 1)
- Calm2 (calmodulin 2)
- Cdk11b (cyclin dependent kinase 11B)
- Clstn1 (calsyntenin 1)
- Dhx9 (DExH-box helicase 9)
- Dnajb12 (DnaJ heat shock protein family (Hsp40) member B12)
- Efnb1 (ephrin B1)
- Eloa (elongin A)
- Fut4 (fucosyltransferase 4)
- Gimap4 (GTPase, IMAP family member 4)
- H2-D1 (histocompatibility 2, D region locus 1)
- H2ac20 (H2A clustered histone 20)
- Hipk3 (homeodomain interacting protein kinase 3)
- Insr (insulin receptor)
- Klhdc10 (kelch domain containing 10)
- Leprotl1 (leptin receptor overlapping transcript-like 1)
- Lrrc8c (leucine rich repeat containing 8 family, member C)
- Map3k12 (mitogen-activated protein kinase kinase kinase 12)
- Mapk14 (mitogen-activated protein kinase 14)
- Mdh1 (malate dehydrogenase 1, NAD (soluble))
- Metap1 (methionyl aminopeptidase 1)
- Mettl1 (methyltransferase 1, tRNA methylguanosine)
- Nek6 (NIMA (never in mitosis gene a)-related expressed kinase 6)
- Nfkb2 (nuclear factor of kappa light polypeptide gene enhancer in B cells 2, p49/p100)
- Nrf1 (nuclear respiratory factor 1)
- Nxpe3 (neurexophilin and PC-esterase domain family, member 3)
- Ptch1 (patched 1)
- Ptpn14 (protein tyrosine phosphatase, non-receptor type 14)
- Rap1gds1 (RAP1, GTP-GDP dissociation stimulator 1)
- Rnft1 (ring finger protein, transmembrane 1)
- Sell (selectin, lymphocyte)
- Sema4c (sema domain, immunoglobulin domain (Ig), transmembrane domain (TM) and short cytoplasmic domain, (semaphorin) 4C)
- Setd5 (SET domain containing 5)
- Smad5 (SMAD family member 5)
- Smc4 (structural maintenance of chromosomes 4)
- Stx6 (syntaxin 6)
- Taok1 (TAO kinase 1)
- Tmem248 (transmembrane protein 248)
- Tmsb10 (thymosin beta 10)
- Tmsb4x (thymosin, beta 4, X chromosome)
- Ubap2 (ubiquitin-associated protein 2)
- Ulk1 (unc-51 like kinase 1)
- Vps54 (VPS54 GARP complex subunit)
- Zfp770 (zinc finger protein 770)
- Zfyve26 (zinc finger, FYVE domain containing 26)

microRNA: mmu-miR-6966-3p
